Organism: Homo sapiens
Source: miEAA, miRTarBase mature

microRNAs (36):
hsa-let-7f-5p, hsa-miR-125b-5p, hsa-miR-1827, hsa-miR-1910-3p, hsa-miR-192-5p, hsa-miR-199a-5p, hsa-miR-20b-3p, hsa-miR-2114-5p, hsa-miR-215-5p, hsa-miR-24-3p, hsa-miR-2467-3p, hsa-miR-29c-3p, hsa-miR-3612, hsa-miR-3664-3p, hsa-miR-375-3p, hsa-miR-377-5p, hsa-miR-4257, hsa-miR-4267, hsa-miR-4268, hsa-miR-4433a-3p, hsa-miR-455-3p, hsa-miR-4695-5p, hsa-miR-4768-3p, hsa-miR-493-3p, hsa-miR-5588-3p,
hsa-miR-6086, hsa-miR-6499-3p, hsa-miR-650, hsa-miR-6511a-5p, hsa-miR-6516-5p, hsa-miR-665, hsa-miR-6736-3p, hsa-miR-6804-3p, hsa-miR-6807-5p, hsa-miR-6840-3p, hsa-miR-7977

microRNA set: FZD4
